Organism: Homo sapiens
Source: DisGeNET, curated associations
Class: Disease or Syndrome

Associated genes (6):
- ATXN7 (ataxin 7): score 0.40; CTD; 1 papers
- TTPA (alpha tocopherol transfer protein): score 0.30; CTD; 1 papers
- CLN6 (CLN6 transmembrane ER protein): score 0.30; CTD; 1 papers
- TSEN34 (tRNA splicing endonuclease subunit 34): score 0.30; CTD; 1 papers
- TSEN2 (tRNA splicing endonuclease subunit 2): score 0.30; CTD; 1 papers
- TSEN54 (tRNA splicing endonuclease subunit 54): score 0.30; CTD; 1 papers

Disease: Hemeralopia
UMLS: C0018975
